PD082261
Homo sapiens, Probes & Drugs

Targets (4):
- CASP1 (caspase 1): biochemical pActivity 5.8
- CASP8 (caspase 8): biochemical pActivity 6.31
- CASP3 (caspase 3): biochemical pActivity 8.3
- CASP7 (caspase 7): biochemical pActivity 6.92
